nucleus pulposus
Mus musculus, Alliance of Genome Resources curated wild-type expression

Identifier: EMAPA:18008
Parent terms: part of intervertebral disc
Child terms with annotated genes: C2 nucleus pulposus (2); C3 nucleus pulposus (2); C4 nucleus pulposus (2); C5 nucleus pulposus (2); C6 nucleus pulposus (2); C7 nucleus pulposus (1); L1 nucleus pulposus (1); T1 nucleus pulposus (1); T2 nucleus pulposus (2); T3 nucleus pulposus (2); T4 nucleus pulposus (1); T5 nucleus pulposus (2); T6 nucleus pulposus (2); T7 nucleus pulposus (2); T8 nucleus pulposus (2); T9 nucleus pulposus (2); T10 nucleus pulposus (2); T11 nucleus pulposus (2); T12 nucleus pulposus (2); T13 nucleus pulposus (1)
Aspect: anatomical structure

Genes expressed here (147):
- Adk (adenosine kinase): (TS23, RNA in situ) PMID:21267068
- Zbtb22 (zinc finger and BTB domain containing 22): (TS23, RNA in situ) PMID:21267068
- Gstm5 (glutathione S-transferase, mu 5): (TS23, RNA in situ) PMID:21267068
- Krt19 (keratin 19): (TS28, immunohistochemistry) PMID:29559661
- Gpx7 (glutathione peroxidase 7): (TS23, RNA in situ) PMID:21267068
- Atp11a (ATPase, class VI, type 11A): (TS23, RNA in situ) PMID:21267068
- Dusp1 (dual specificity phosphatase 1): (TS23, RNA in situ) PMID:21267068
- Itgae (integrin alpha E, epithelial-associated): (TS23, RNA in situ) PMID:21267068
- Me2 (malic enzyme 2, NAD(+)-dependent, mitochondrial): (TS23, RNA in situ) PMID:21267068
- Adhfe1 (alcohol dehydrogenase, iron containing, 1): (TS23, RNA in situ) PMID:21267068
- Slc2a1 (solute carrier family 2 (facilitated glucose transporter), member 1): (TS23, RNA in situ) PMID:21267068
- Mical3 (microtubule associated monooxygenase, calponin and LIM domain containing 3): (TS23, RNA in situ) PMID:21267068
- Anxa3 (annexin A3): (TS23, RNA in situ) PMID:21267068
- Ppp1r3b (protein phosphatase 1, regulatory subunit 3B): (TS23, RNA in situ) PMID:21267068
- Nxpe2 (neurexophilin and PC-esterase domain family, member 2): (TS23, RNA in situ) PMID:21267068
- Cyp3a11 (cytochrome P450, family 3, subfamily a, polypeptide 11): (TS23, RNA in situ) PMID:21267068
- Amdhd2 (amidohydrolase domain containing 2): (TS23, RNA in situ) PMID:21267068
- Foxo1 (forkhead box O1): (TS26, knock-in reporter) PMID:21397048
- Hyi (hydroxypyruvate isomerase (putative)): (TS23, RNA in situ) PMID:21267068
- Sostdc1 (sclerostin domain containing 1): (TS23, RNA in situ) PMID:21267068
- Tecr (trans-2,3-enoyl-CoA reductase): (TS23, RNA in situ) PMID:21267068
- Shmt2 (serine hydroxymethyltransferase 2 (mitochondrial)): (TS23, RNA in situ) PMID:21267068
- Acyp2 (acylphosphatase 2, muscle type): (TS23, RNA in situ) PMID:21267068
- Polr2l (polymerase (RNA) II (DNA directed) polypeptide L): (TS23, RNA in situ) PMID:21267068
- B3gnt8 (UDP-GlcNAc:betaGal beta-1,3-N-acetylglucosaminyltransferase 8): (TS23, RNA in situ) PMID:21267068
- Gpd2 (glycerol phosphate dehydrogenase 2, mitochondrial): (TS23, RNA in situ) PMID:21267068
- Trpv4 (transient receptor potential cation channel, subfamily V, member 4): (TS28, knock-in reporter) PMID:33620083; (TS27, knock-in reporter) PMID:33620083; 2 more
- Olfml2b (olfactomedin-like 2B): (TS23, RNA in situ) PMID:21267068
- Tacc3 (transforming, acidic coiled-coil containing protein 3): (TS23, RNA in situ) PMID:21267068
- H13 (histocompatibility 13): (TS21, RNA in situ) PMID:12972007
- Ppp1r1b (protein phosphatase 1, regulatory inhibitor subunit 1B): (TS23, RNA in situ) PMID:21267068
- Sox9 (SRY (sex determining region Y)-box 9): (TS22, immunohistochemistry) PMID:16678811; (TS23, RNA in situ) PMID:21267068; 1 more
- Tgfbi (transforming growth factor, beta induced): (TS24, RNA in situ) PMID:10913330
- Ackr4 (atypical chemokine receptor 4): (TS23, RNA in situ) PMID:21267068
- Tubb6 (tubulin, beta 6 class V): (TS23, RNA in situ) PMID:21267068
- Fig4 (FIG4 phosphoinositide 5-phosphatase): (TS23, RNA in situ) PMID:21267068
- Msrb3 (methionine sulfoxide reductase B3): (TS23, RNA in situ) PMID:21267068
- Fn1 (fibronectin 1): (TS23, immunohistochemistry) PMID:8937746; (TS24, immunohistochemistry) PMID:8937746
- Fgfrl1 (fibroblast growth factor receptor-like 1): (TS25, RNA in situ) PMID:12813049
- Krt4 (keratin 4): (TS23, RNA in situ) PMID:21267068
- Capns1 (calpain, small subunit 1): (TS23, RNA in situ) PMID:21267068
- Mir467b (microRNA 467b): (TS23, RNA in situ) PMID:21267068
- Dner (delta/notch-like EGF repeat containing): (TS23, RNA in situ) PMID:21267068
- A530020G20Rik (RIKEN cDNA A530020G20 gene): (TS23, RNA in situ) PMID:21267068
- Ccl2 (C-C motif chemokine ligand 2): (TS23, RNA in situ) PMID:21267068
- Hspg2 (perlecan (heparan sulfate proteoglycan 2)): (TS26, immunohistochemistry) PMID:9337134; (TS22, immunohistochemistry) PMID:9337134
- Lsm11 (U7 snRNP-specific Sm-like protein LSM11): (TS23, RNA in situ) PMID:21267068
- Elmo3 (engulfment and cell motility 3): (TS23, RNA in situ) PMID:21267068
- Sdcbp (syndecan binding protein): (TS26, immunohistochemistry) PMID:23180153
- Pxylp1 (2-phosphoxylose phosphatase 1): (TS23, RNA in situ) PMID:21267068
- Psmb2 (proteasome (prosome, macropain) subunit, beta type 2): (TS23, RNA in situ) PMID:21267068
- Ppp1r14b (protein phosphatase 1, regulatory inhibitor subunit 14B): (TS23, RNA in situ) PMID:21267068
- Slc9d1 (solute carrier family 9 member D1): (TS23, RNA in situ) PMID:21267068
- Cdh2 (cadherin 2): (TS23, RNA in situ) PMID:21267068
- Ppp2r1a (protein phosphatase 2, regulatory subunit A, alpha): (TS23, RNA in situ) PMID:21267068
- Dpyd (dihydropyrimidine dehydrogenase): (TS23, RNA in situ) PMID:21267068
- Ptgs1 (prostaglandin-endoperoxide synthase 1): (TS23, RNA in situ) PMID:21267068
- Cd109 (CD109 antigen): (TS25, immunohistochemistry) PMID:38357665; (TS28, immunohistochemistry) PMID:38357665
- Bkgd (beta-keto-L-gulonate decarboxylase): (TS23, RNA in situ) PMID:21267068
- Nutf2 (nuclear transport factor 2): (TS23, RNA in situ) PMID:21267068
- Amelx (amelogenin, X-linked): (TS23, RNA in situ) PMID:21267068
- Atp6v1b1 (ATPase, H+ transporting, lysosomal V1 subunit B1): (TS23, RNA in situ) PMID:21267068
- Shc2 (SHC (Src homology 2 domain containing) transforming protein 2): (TS24, immunohistochemistry) PMID:21117147
- Ager (advanced glycosylation end product-specific receptor): (TS24, immunohistochemistry) PMID:19679874
- Dap (death-associated protein): (TS23, RNA in situ) PMID:21267068
- Noc3l (NOC3 like DNA replication regulator): (TS23, RNA in situ) PMID:21267068
- Gapvd1 (GTPase activating protein and VPS9 domains 1): (TS23, RNA in situ) PMID:21267068
- Nap1l1 (nucleosome assembly protein 1-like 1): (TS23, RNA in situ) PMID:21267068
- Odr4 (odr4 GPCR localization factor homolog): (TS23, RNA in situ) PMID:21267068
- Shc3 (src homology 2 domain-containing transforming protein C3): (TS24, immunohistochemistry) PMID:21117147
- Gcnt1 (glucosaminyl (N-acetyl) transferase 1, core 2): (TS23, RNA in situ) PMID:21267068
- Slc25a39 (solute carrier family 25, member 39): (TS23, RNA in situ) PMID:21267068
- Mtmr7 (myotubularin related protein 7): (TS23, RNA in situ) PMID:21267068
- Alcam (activated leukocyte cell adhesion molecule): (TS25, immunohistochemistry) PMID:38357665; (TS28, immunohistochemistry) PMID:38357665; 1 more
- Pigo (phosphatidylinositol glycan anchor biosynthesis, class O): (TS23, RNA in situ) PMID:21267068
- Etl4 (enhancer trap locus 4): (TS27, knock-in reporter) PMID:16204209; (TS22, knock-in reporter) PMID:9706697; 7 more
- Ccdc66 (coiled-coil domain containing 66): (TS23, RNA in situ) PMID:21267068
- Pcca (propionyl-Coenzyme A carboxylase, alpha polypeptide): (TS23, RNA in situ) PMID:21267068
- Serpina1e (serine (or cysteine) peptidase inhibitor, clade A, member 1E): (TS23, RNA in situ) PMID:21267068
- Ppib (peptidylprolyl isomerase B): (TS23, RNA in situ) PMID:21267068
- Cd164 (CD164 antigen): (TS23, RNA in situ) PMID:21267068
- Hmgb1 (high mobility group box 1): (TS24, immunohistochemistry) PMID:19679874
- Hsp90b1 (heat shock protein 90, beta (Grp94), member 1): (TS23, RNA in situ) PMID:21267068
- Cngb1 (cyclic nucleotide gated channel beta 1): (TS23, RNA in situ) PMID:21267068
- Grb14 (growth factor receptor bound protein 14): (TS23, RNA in situ) PMID:21267068
- Rufy2 (RUN and FYVE domain-containing 2): (TS22, immunohistochemistry) PMID:11506704
- Plin3 (perilipin 3): (TS23, RNA in situ) PMID:21267068
- Ak2 (adenylate kinase 2): (TS23, RNA in situ) PMID:21267068
- Rpl14 (ribosomal protein L14): (TS23, RNA in situ) PMID:21267068
- Aqp5 (aquaporin 5): (TS25, immunohistochemistry) PMID:33542263
- Olfm1 (olfactomedin 1): (TS23, RNA in situ) PMID:21267068
- Scd3 (stearoyl-coenzyme A desaturase 3): (TS23, RNA in situ) PMID:21267068
- Snx3 (sorting nexin 3): (TS23, RNA in situ) PMID:21267068
- Cd9 (CD9 antigen): (TS23, RNA in situ) PMID:21267068
- Anxa8 (annexin A8): (TS23, RNA in situ) PMID:21267068
- Serpina1b (serine (or cysteine) preptidase inhibitor, clade A, member 1B): (TS23, RNA in situ) PMID:21267068
- Bmp3 (bone morphogenetic protein 3): (TS23, RNA in situ) PMID:21267068
- Krt7 (keratin 7): (TS23, RNA in situ) PMID:21267068
- Map3k5 (mitogen-activated protein kinase kinase kinase 5): (TS25, immunohistochemistry) PMID:9367868
- Adamtsl2 (ADAMTS-like 2): (TS25, RNA in situ) PMID:17509843
- Fam180a (family with sequence similarity 180, member A): (TS23, RNA in situ) PMID:21267068
- Nipal3 (NIPA-like domain containing 3): (TS23, RNA in situ) PMID:21267068
- Scn8a (sodium channel, voltage-gated, type VIII, alpha): (TS23, RNA in situ) PMID:21267068
- Shh (sonic hedgehog signaling molecule): (TS22, RNA in situ) PMID:21278629
- Mgst1 (microsomal glutathione S-transferase 1): (TS23, RNA in situ) PMID:21267068
- Cav1 (caveolin 1, caveolae protein): (TS28, immunohistochemistry) PMID:38357665; (TS25, immunohistochemistry) PMID:38357665
- Bdp1 (B double prime 1, subunit of RNA polymerase III transcription initiation factor IIIB): (TS23, RNA in situ) PMID:21267068
- Aqp1 (aquaporin 1): (TS25, immunohistochemistry) PMID:33542263
- Pgk1 (phosphoglycerate kinase 1): (TS23, RNA in situ) PMID:21267068
- Shc1 (src homology 2 domain-containing transforming protein C1): (TS24, immunohistochemistry) PMID:21117147
- Ca12 (carbonic anhydrase 12): (TS28, immunohistochemistry) PMID:29559661
- T (brachyury, T-box transcription factor T): (TS25, immunohistochemistry) PMID:39976317; (TS25, immunohistochemistry) PMID:22354863; 1 more
- Thbd (thrombomodulin): (TS23, RNA in situ) PMID:21267068
- Ifrd2 (interferon-related developmental regulator 2): (TS23, RNA in situ) PMID:21267068
- Atp7b (ATPase, copper transporting, beta polypeptide): (TS23, RNA in situ) PMID:21267068
- Mtus2 (microtubule associated tumor suppressor candidate 2): (TS23, RNA in situ) PMID:21267068
- Nop53 (NOP53 ribosome biogenesis factor): (TS23, RNA in situ) PMID:21267068
- Paics (phosphoribosylaminoimidazole carboxylase, phosphoribosylaminoribosylaminoimidazole, succinocarboxamide synthetase): (TS23, RNA in situ) PMID:21267068
- Pgap4 (post-GPI attachment to proteins GalNAc transferase 4): (TS23, RNA in situ) PMID:21267068
- Hmgcr (3-hydroxy-3-methylglutaryl-Coenzyme A reductase): (TS23, RNA in situ) PMID:21267068
- Bnc2 (basonuclin zinc finger protein 2): (TS27, knock-in reporter) PMID:26923665
- Shc4 (SHC (Src homology 2 domain containing) family, member 4): (TS26, RNA in situ) PMID:21117147; (TS24, immunohistochemistry) PMID:21117147
- S100b (S100 protein, beta polypeptide, neural): (TS24, immunohistochemistry) PMID:19679874
- Htra1 (HtrA serine peptidase 1): (TS23, RNA in situ) PMID:21267068
- Dlk1 (delta like non-canonical Notch ligand 1): (TS24, RNA in situ) PMID:30888503; (TS24, immunohistochemistry) PMID:30888503
- C1qtnf3 (C1q and tumor necrosis factor related protein 3): (TS23, RNA in situ) PMID:21267068
- Col2a1 (collagen, type II, alpha 1): (TS23, RNA in situ) PMID:8405667
- Aspa (aspartoacylase): (TS23, RNA in situ) PMID:21267068
- Kbtbd4 (kelch repeat and BTB (POZ) domain containing 4): (TS23, RNA in situ) PMID:21267068
- Prkd3 (protein kinase D3): (TS22, immunohistochemistry) PMID:18439271
- Nyap1 (neuronal tyrosine-phosphorylated phosphoinositide 3-kinase adaptor 1): (TS23, RNA in situ) PMID:21267068
- Dlk2 (delta like non-canonical Notch ligand 2): (TS24, immunohistochemistry) PMID:30888503; (TS24, RNA in situ) PMID:30888503
- Stat4 (signal transducer and activator of transcription 4): (TS23, RNA in situ) PMID:21267068
- Fdft1 (farnesyl diphosphate farnesyl transferase 1): (TS23, RNA in situ) PMID:21267068
- Gstm1 (glutathione S-transferase, mu 1): (TS23, RNA in situ) PMID:21267068
- Ca3 (carbonic anhydrase 3): (TS28, immunohistochemistry) PMID:29559661; (TS23, RNA in situ) PMID:21267068
- Rheb (Ras homolog enriched in brain): (TS23, RNA in situ) PMID:21267068
- Fkbp9 (FK506 binding protein 9): (TS23, RNA in situ) PMID:21267068
- Mtdh (metadherin): (TS26, immunohistochemistry) PMID:20736086
- Atp5mf (ATP synthase membrane subunit f): (TS23, RNA in situ) PMID:21267068
- Abtb1 (ankyrin repeat and BTB domain containing 1): (TS23, RNA in situ) PMID:21267068
- Rbp4 (retinol binding protein 4, plasma): (TS27, immunohistochemistry) PMID:23224267
- Il17d (interleukin 17D): (TS23, RNA in situ) PMID:21267068
- Gpc1 (glypican 1): (TS23, RNA in situ) PMID:21267068
- Bgn (biglycan): (TS23, immunohistochemistry) PMID:39951526; (TS28, immunohistochemistry) PMID:39951526
- Pin1 (peptidyl-prolyl cis/trans isomerase, NIMA-interacting 1): (TS23, RNA in situ) PMID:21267068
- Col10a1 (collagen, type X, alpha 1): (TS26, RNA in situ) PMID:9426396

Further genes annotated to more specific terms (2):
- Eif2b1 (eukaryotic translation initiation factor 2B, subunit alpha)
- Rbm48 (RNA binding motif protein 48)
